# Fanconi anemia complementation group V

Organism: Xenopus tropicalis
Source: Alliance of Genome Resources disease annotations
Evidence codes: IEA electronic annotation

A Fanconi anemia that has material basis in homozygous mutation in the MAD2L2 gene on chromosome 1p36.

Associated genes (1):
- mad2l2 (mitotic arrest deficient 2 like 2): implicated via orthology, IEA based on MAD2L2 (Hsa)

Identifier: DOID:0111080
Synonyms: Fanconi anemia of complementation group V; FANCV; MAD2L2-RELATED CONDITION
Parent terms: is a autosomal recessive disease; is a Fanconi anemia
